# RNF2 (ring finger protein 2) (part 4 of 5)

Organism: Homo sapiens
Source: TFLink, small- and large-scale evidence

Targets, continued:
PPM1H, OPLAH, TBPL2, ADAP2, N4BP2, APRT, HLA-G, NT5C1B, ATG4A, SLC2A5, FAP, ZNF639, FKTN, DDX25, CC2D1A, TRA2B, CLASP2, HPCA, CENPL, TUSC2, RAB3B, HIVEP1, LEPR, TRAJ47, USP22,
ALDH3B1, PRKRA, PITPNB, BCO1, COA4, UGDH, TUBB8, ZBTB26, VRTN, MCM5, ADCY2, PTH2R, ZNF155, ZNF559, RNASEH1, HSPE1-MOB4, SF3A2, CMTM2, NOP58, RTN2, CYP2W1, CBARP, PDE8A, MSANTD1, KRTAP19-1,
NKX2-1, SLC9A1, RASD2, EML6, OR4N2, SYCE2, HMGB1, FAM227B, MED18, ITSN2, COL8A2, SIRPB1, MRPL37, ASB6, PRSS12, WDR1, CASZ1, MCRIP1, NCR3LG1, DCAKD, SLC16A10, PAWR, ALDH1A3, PLTP, SOX6,
ESD, SLC29A2, FANCG, ABCF2, ZNF471, HSP90AA1, MEF2C, CSF1R, OTUB1, TACC3, ZNF117, TPI1, KIR3DX1, FARP2, PRXL2C, OXTR, SPACA9, CDK19, SDC3, OOEP, CHKB, ALS2CL, PACSIN1, ORAI3, BICC1,
ATP6V1A, GPHN, MYOT, ABL1, SEPSECS, TTC1, NPY2R, OTUB2, OSTF1, PPP1R12A, PI16, CRP, EFEMP2, JUN, SHBG, MORN5, NEO1, ZYG11A, TTLL13, TFPI, VCF2, ZNF688, IL1RN, RAD54L2, CEP85L,
PVALEF, SERPINE2, FAT3, SDCBP2, FUT4, AQP11, PDZK1, FERRY3, SPRYD3, RPS8, RANBP3, SHISA9, SHTN1, ZCCHC14, NUP35, INPPL1, CDC42BPB, CRLS1, BECN1, VXN, GPX4, GRIA2, KHDC4, CDH16, LRRCC1,
ZDHHC7, FXN, KRT37, GAR1, RNF167, FLRT2, DERPC, G6PC3, CDC23, TOX, ITGB8, MAGED1, SHOX, CD44, TEPSIN, AGTR1, PTRH1, PTK2B, CFTR, CDC42EP1, ASMTL, TDRP, ITGA6, LYPD3, SLC7A7,
RNF168, PI4K2B, TAS2R4, RRP15, NR2C2AP, GABRB3, DNAH8, DDX49, SERTM2, KIF4A, KIAA1328, NUP210, PRDM1, ADAMTS19, C4orf46, ACP7, ZNF652, DTYMK, ZC3H13, B4GALT2, MRPS18C, BCL2L1, UBE3B, GPR137C, ADCK5,
SAFB2, C7orf33, PLSCR3, C1orf21, LIPC, AP4M1, FIZ1, WDR54, NOXA1, TYW1B, ERCC6L2, ULBP1, SLC7A6, TMX3, DNAI4, PCSK6, RUNX2, HNF1A, PANK4, CYP27A1, CPE, TOX3, IL34, TBC1D8, MRPS10,
MGA, KIAA1586, SIGLECL1, NHP2, PRKRIP1, DIRAS1, FNDC1, PDSS2, IGFBP5, PCDHGB3, PBDC1, LST1, QSOX2, KCNK13, RUVBL2, COX5B, POMGNT2, ACYP1, KLF3, PABIR3, ATG13, ELANE, ITFG1, TCFL5, TARDBP,
CSNK1G2, GATAD2B, MAST1, ADARB1, PLEKHA4, ZNF814, GLIS2, IGHMBP2, COPRS, INPP5B, SFTPC, ARRDC4, SCAF11, PCDHGA6, IRAK3, ZNF804B, LARS2, FCAR, NRG2, ZCWPW1, NTN1, DISC1, ITGB6, RASSF6, SRP68,
TMTC2, IRX3, MESP2, C1QL2, MSH5, ZNF404, RNASEH2C, ABCG1, ABHD10, SKAP1, MAP2K4, CNEP1R1, ZBTB4, PHLDA3, RNASEH2A, IGLV3-27, SSR1, CD274, WTAP, SP2, ATP5F1A, TOMM20, CHFR, CAMK2G, REDIC1,
PCLO, SEMA5B, CTR9, PRPF4, CHURC1, CUL7, BIRC5, MAPKAPK3, COL23A1, CFP, KDM4A, NDUFA6, GNB2, POLD3, BACE1, AKAP7, NFKB1, PRICKLE4, PARP12, POLB, RNH1, P3H3, PFN3, KLHDC9, NRCAM,
PMM1, MFN2, DUOXA1, ARHGAP23, CMC1, POU2AF2, ABHD11, VCF1, IKZF5, NMI, FKBPL, CRYAB, TRAPPC2B, EEF1G, ZNF460, CACNA1A, GCC1, PPFIA1, C5orf67, CPD, HEPH, ANK3, FAM120AOS, RAPGEF6, PDCD6,
FRS3, UXT, GLTP, RPL38, CLDN23, ARID5A, FAM156A, TUBG1, ZNF546, FCGR2A, CELSR3, HOOK1, EOLA2, DCAF13, PTPN1, TCF25, RAD54L, ABCB1, MILR1, TAX1BP3, FRA10AC1, THAP4, TULP3, HEATR5A, UBR4,
SLC38A10, PLEKHA3, RRAGA, PCF11, TLCD4, DYRK3, POLR2A, COG5, KTI12, YWHAE, CLIC2, MMAB, RPL34, FNDC3B, ZNF280A, UBE2F-SCLY, DNAJB2, ABRAXAS1, CTU1, SLC2A6, DBF4B, IGFBP7, PPP1R3F, UPF3B, LTB4R,
DYNC1H1, PSMB9, EHMT2, IKBIP, SOWAHC, SUGT1, CIAO2A, MNMIP1, TBC1D15, TAF6L, TGFB1, AVPR2, ADGRF3, CPVL, PLCB2, OGDHL, SLC30A1, PSMD10, HOXB6, CIT, SLC38A4, B4GALT7, SELENBP1, SKOR2, FAM153A,
STARD7, NIPSNAP3B, CORO7-PAM16, RNFT1, BLVRB, TRIM65, ZBTB10, NUPR1, AHI1, FABP1, TMEM177, SSBP2, CNIH2, ZBTB14, DERA, KCNE4, NAA16, IGFBP3, ZCCHC3, CHPF2, TRIM25, ASXL1, MAN2B1, GTSF1, FST,
PDZD7, MICU2, MAGEB1, SLC25A6, MAML1, GALNT5, MLST8, C22orf39, ACER2, CROT, MRNIP, PLET1, NDUFA13, EPHA8, PSKH2, NMRK2, BAIAP2L1, ABHD5, RPGR, PHLDA1, ARHGEF12, ANKRD13C-DT, DTX1, MGAT4B, FAM177A1,
CTNNB1, VANGL1, GYPA, BORCS7, BGLAP, FAHD1, ZNF598, BACH2, ANGPTL1, RRM1, ETFA, GOLGA2, PWP1, TMEM14B, RTL8B, PAK6, MFSD2B, MAGEE1, FER, ANKRD17, COMMD1, EDN1, PRDM5, CD247, CIB1,
ST8SIA4, ZNF781, LYN, UAP1, CNPY4, ZNF461, CLMB, ARB2A, TSC22D2, RBM24, NFKBIB, VAMP3, FOXA3, EFHC1, ZNF579, MMS22L, TCP11L2, ABHD8, DYNLRB1, ABCE1, TAF11L12, CARF, IFT140, ULK4, TMEM259,
ADCK1, FRZB, SCAF4, SEZ6, FAM89B, EZH1, GALNT7, SEMA4G, SPATA2L, TWIST1, ZBTB49, HS3ST3A1, ABCF1, KPNA2, MYMX, RPS15, PPCDC, STK4, MAFA, IFITM2, FLT1, EFCAB7, WLS, KMT5A, CCN1,
FNDC11, CDKN3, DSP, PTCD3, ZFHX3, PIGP, CREB3L4, PTPRR, PNLIPRP1, OBSL1, LDLRAD1, LRRC14, ZRANB3, FKBP3, DDX31, USP53, HENMT1, EFCAB3, HORMAD2, TBC1D16, RAB8A, GRB2, PRR12, IPO7, TGM1,
TNFRSF14, BLOC1S6, GPR20, BTBD6, AGBL3, CAMTA1, TM9SF2, STK38, TRMT9B, ZNRF3, POLDIP3, PAFAH1B2, ID2, HIF1AN, POLR2J3, KCNV1, HUWE1, HSPA12A, ATPSCKMT, BIRC6, ATOSB, BRINP2, SNCAIP, ADAM11, DNALI1,
CADM4, UPF2, PUS7, AIP, CYP24A1, SLC25A17, DTX4, LRRIQ4, HELZ2, GCNT7, DNAI3, KLC4, LRRC37A, PRPF40B, THAP2, HACD2, B2M, SH3BP5, NXPE1, DENND3, ASB3, NANS, DMAC2L, HSD3B7, KRT15,
ZUP1, PDZRN3, UTP14A, ZFAND2B, EML4, UBQLN4, SLFN11, CRTC3, PDIA6, F2R, ADM, ZNF14, VAMP4, MTG2, RIMS1, HTR7, DHRS2, SATB2, SPOUT1, MIOS, POP5, RPGRIP1, PCDHGC4, PIDD1, MSLNL,
DNAJC22, RHCE, CCDC13, LEF1, TRIM52, NEUROD1, UFD1, ATL1, ETFDH, INHBE, BRD2, TDRD7, MDM4, IGDCC3, MCF2L2, NFE2L1, TRIP6, ARSG, NEGR1, RAD23B, CHMP7, KCTD15, CLCNKA, PTPN3, MAP4K4,
MSANTD2, TRGJ1, CD22, APTX, RPP40, FAM120A, IL20, SYNPR, KLK2, GDA, SELENOW, AFTPH, CFAP97, ZNF316, PRNP, BATF3, CDC45, PICALM, AKR1C3, CASR, GATC, CD164, DYNC2LI1, SNX8, FARS2,
ITGA1, NUF2, CILK1, KLK8, IGSF9, SOCS6, CLK2, LMNA, TOLLIP, RHOA, CDC5L, ASXL2, C1orf53, NSL1, TBPL1, CRNKL1, ATRX, ARPC5, SENP6, WDR33, POLA2, PCM1, CATSPERD, NEK9, RAB35,
PRSS57, MANEA, SCAMP4, C6orf120, CXCL13, CORO6, REXO5, GAL3ST4, CCDC83, PYROXD1, KIF5B, CLK4, RO60, ACTR10, MAP3K14, PGBD3, USPL1, ODF4, TAX1BP1, HSPA6, LIPG, PPP5D1P, RSU1, LSM6, SHPK,
TAGLN, HOXC12, GTF2H2C, ZNF221, SERAC1, CERS6, GCNT2, HDAC3, RAB32, PTPN14, PCK1, XDH, ABHD14A, CHID1, TMEM11, RIMKLA, ATP5F1D, PLBD2, TTI1, RDH10, B4GALT6, LCP2, HIGD2A, AAMP, IFNLR1,
ITGB7, ADGRL1, GPHRB, CRAT, FAM53B, SMAD2, SHCBP1L, SIN3B, TBX20, ZNF638, TRABD, FADD, TRIM66, C2CD2L, PEX11B, DOCK3, STC1, GPSM1, PIAS3, KBTBD2, ZKSCAN1, RHBDL1, THAP1, MYEOV, TBC1D24,
TAPT1, SPMIP6, TKFC, FIS1, CPAMD8, PTGDR, ISG15, PPARD, AKAP10, MAP2, NKX2-4, CTSV, ACTR1A, CHD8, NIBAN1, AGPAT4, DEUP1, SDC2, LY6G6D, GSK3A, SRCIN1, GJC1, TP53I13, CAPZA2, LRRC4C,
SLK, ASPHD1, BAX, LMAN2, NICN1, NDRG1, PRIM2, ASB14, NTNG2, CHRNA2, VSIG10, PPRC1, IL20RA, VPS72, RBM34, PHTF2, RPS21, PHLPP1, MFGE8, PSMC3IP, SIGLEC15, SUCLA2, SKIC3, GTF2F2, DCTN5,
FBXO5, PKIA, SLC6A6, CCDC177, TMEM53, MYOM1, TENT4B, XPR1, LRRC41, ITGB5, TSC22D1, SLIT1, CACNA1H, ZNF655, CSNK1E, RASSF5, NOP56, DYNLT5, DOK6, IDUA, TMSB4X, DDIT4, ZNF567, PGBD1, CRY1,
CYP4X1, CLIC6, TCP1, MRPL45, FXR2, PLPP2, ME1, HR, EIF2AK2, SLC17A8, HSD11B1L, CASP7, RBAK, COBLL1, HMGN3, UGT1A1, ANKDD1B, YY1, DGKI, NKAIN3, SBK1, HS6ST3, SFT2D2, SMC1A, SCO1,
TMEM121, ZKSCAN8, CDH3, ATP7B, H2AC1, ALKBH2, LMO1, ZNF98, TTC13, GRM8, SNAP29, MROH6, SYT5, HECTD3, HGFAC, CDCA4, SENP1, SLC25A51, FCRL5, NDC1, SAP30BP, NDUFB1, FAM81A, BAZ1A, ZFP91-CNTF,
ZNF654, TMEM115, DMXL2, CD1E, HSPD1, C17orf67, MPZL3, TRAJ17, TEX14, PRKACB, CYP20A1, CCHCR1, FAHD2A, LRP5, TAMALIN, LAMB3, CAMK1, OR52N2, SETD9, ZBED4, PTPRJ, SETDB1, CUL3, IRF6, CCDC167,
BLOC1S1, KPNA5, BHLHE23, BMAL1, LMBR1, TMEM260, SYT16, GBP3, ZDHHC4, SPRED2, MAP3K9, SLFN5, FASTKD5, HMGCS1, LUZP1, PRNT, RBM17, RRM2B, ATP2B2, KDM6A, FBXL18, ZNF425, CCDC47, IGF2BP1, NSD2,
MED4, AK4, SGO2, POU6F1, PPIC, DLX2, CHD4, ZNF626, RPL32, SUV39H1, MBTPS2, RMP64, CIC, UGT1A6, ORC2, SAMD10, TRGV8, FLRT3, ARSA, BHLHE40, PIPOX, FPR1, LENG1, GABPB1, SMYD2,
RIPOR1, VARS2, SH3RF2, ANKRD33B, TRIM63, TRAJ36, PCDHGA7, ZNF786, ARFGEF1, GAS7, AK1, SLC22A5, C9orf72, ALDH7A1, RASL11B, GRWD1, TMEM185B, ANXA2R, ACBD4, SORBS3, USB1, CCR1, KIZ, CEP295, AEN,
IL6ST, CSTPP1, CAMSAP1, HFM1, FUT9, D2HGDH, SSTR2, RBPMS, EEF1AKMT2, CYB561D1, PARM1, ATP6AP1L, AASDH, NCALD, PRR3, UCHL3, RAET1G, TOMM40, IL23A, PLP2, HECTD2, ZNF512, CEP55, NDUFAF7, ZNF706,
RPS6, SQOR, MZF1, CELF2, AAK1, PRRC2B, RUVBL1, SOD2, TRIM33, SYTL1, RHBDF1, MED1, SLC16A13, NOL11, ZNF862, ATIC, PRKAR1B, SMCO4, MTNAP1, ZNF487, EML1, CDC25C, SERINC3, PMCH, FOXL2,
HOXA7, NUCKS1, SLAIN2, PTPRE, BRAF, CCDC126, DDI2, GPD1L, PSPC1, RINT1, FAM168B, ZNF516, HOXB7, RGS14, ECHDC2, CLUL1, GTF2H5, MDH2, UBAP1L, CENPS, KMT2D, POMP, ZC4H2, PHF20L1, SLC15A4,
XKR6, NPAS1, TDG, ARRB2, TPCN2, CDH2, NOD1, NKX2-8, GNG4, GALR2, ENTPD8, UBTF, ETFRF1, POLR1A, TCTN1, RNF40, FAH, SYNE1, RMND1, SNX21, RBBP6, KLF17, FTO, HCRTR1, SNAP47,
VMAC, SLC9A6, TXNDC17, RPL35A, COX7C, PCMT1, TLE4, ANKRD24, IL10RB, FGF9, MAP1A, NSUN4, NIT1, ROBO1, CIB4, ATR, SH3BGR, PCNX2, ESR2, C17orf100, KCNIP4, GPN2, TIGD1, TUSC3, GAPDH,
TMEM38A, ZNF624, EP300, TRBJ2-4, HAP1, HIRA, SAXO6, B3GNT7, SMC5, TMPRSS12, ADPRM, ST3GAL4, IST1, ZNF266, PLA2G15, PPM1D, KXD1, TEX101, ARL4C, VWA1, ZFP36, CDKN2B, POPDC1, CT45A1, NCBP3,
DGKB, TMEM164, ZNF134, APOBR, HKDC1, CCDC140, CFAP418, BDKRB1, CCDC106, PAXIP1, CLVS1, IHH, CSPP1, TUFT1, PTBP3, USP38, ST3GAL5, ENTPD1, KCNH1, REV1, ZNF558, DHX35, FAM131A, CMIP, CBFA2T3,
SMAP2, EEF1A1, PRR16, HFE, FOXE1, TIGD7, UNC13B, OS9, MGAT5, TRAV16, CRTC1, ANKFY1, FDXACB1, RCOR1, DDX51, TBCCD1, RNF126, LPIN3, H1-0, HRK, DNMT3A, ALDH3A2, PDE12, INTS4, KCTD13,
STK17A, SH3BP4, RPS6KA3, DUSP2, TRPC4, MLF1, FAF2, PALS2, C8orf82, ABCA5, TRIM2, TMEM126A, LRRC37A3, PPP1R14C, RGMB, ZFTRAF1, LIN7C, SULT4A1, SYBU, PNN, CDC42, DPH3, MYB, KDM2A, PHF20,
XIAP, KCNJ8, DSCAML1, RXRB, PPP3CA, CD48, FAM131C, RPL29, HOOK3, NUDC, ATP8B2, GRIN2A, MAIP1, HMGN5, DPY30, LRRD1, ARHGEF9, PIN4, SYT2, GNB1, WNK4, PIK3CG, ZNF280D, PNRC2, REN,
C3orf49, MIXL1, TCP11, CFAP52, SUPT4H1, HASPIN, RD3L, ARHGDIG, XYLB, CYBC1, TAC4, PELP1, RAET1L, RHOF, POU3F4, NCOA3, EIF3D, IGFBP6, CTHRC1, AHNAK, GAPDHS, FOXA1, MAN1C1, ARPC4, CASS4,
KCNG3, TMEM222, SUCLG1, TTLL1, IRF8, DCLRE1B, GMIP, SGIP1, B3GALNT2, DAO, RNF14, ZNF630, ZNF81, DIS3L2, PSMD6, PORCN, EME1, TCEANC2, POGZ, TOE1, OLFM3, ENAH, SAMTOR, CREB3L3, DOCK2,
FLAD1, RALGAPA1, CNR1, GSKIP, QSER1, AK9, DEK, ZDHHC9, KRT222, CLBA1, CEACAM1, RUSC1, RAB6B, RAPH1, GPR78, TONSL, C9orf78, TSPAN15, SOCS5, MXRA7, ATP2B1, LRRC32, SLC35A4, CAPZB, DUSP19,
PDLIM1, STAR, GFER, KIF3A, PITX3, ZNF600, TMEM179, DEFB129, GALNTL5, LIN37, ZBTB12, RBBP5, BMP1, HOXD1, DNM3, MCUB, PTPRZ1, CCDC3, C19orf53, C3orf62, NDUFV1, MAT1A, LPL, TNFRSF13C, INAFM1,
FHL3, KCNJ2, EXOC3L4, FABP5, B3GNT9, FOXL2NB, LSG1, SSRP1, PTER, SLC9C2, TMEM87B, MGME1, TASP1, ZNF518B, CTSZ, COLQ, PRICKLE2, KCTD9, SELENOS, PTOV1, TRIM41, GGH, CYP2A7, PLA2G5, MAPK11,
VAV2, PALLD, MICOS10-NBL1, RSPO4, COPZ2, NAGS, MBD3L1, PACRG, GTF2H4, NTRK1, DGKZ, TRERF1, NPEPPS, CFAP95, NFKBIZ, RPP14, NCKAP1L, SYT9, ADSL, ZP3, ST7L, FAM174C, PPP1R16A, CCSER1, DHX37,
VGLL4, SPMAP2, CCDC116, RPL26L1, LOC102723971, MED24, DCBLD2, PEX6, SNX2, GMFG, PCDHB2, NLRP12, DDX11, BMP7, PRR13, ZFP1, SMG8, ADAM10, CDC50B, ADAM18, LIN54, TANC1, GFY, ECE1, NDUFV3,
FAM153B, TNXB, PPM1L, TRIM4, RNF144B, P2RY1, RPS7, CYREN, TAGAP, CD2BP2, NFS1, MUCL3, SPDYE4, COX7A2, SLC8A1, UBXN6, CPT1A, TMEM44, RALY, CHAF1A, ERCC5, SLC2A8, MEF2B, ARHGEF38, GRM1,
MYL6, HMG20B, CFAP20, ACVR2B, CYTH1, HNRNPL, CHMP1A, BAG6, GOLGA7, ZNF500, GZF1, SPCS2, GHRL, SLC35E3, ADAMTS9, NEK1, MLEC, C1QTNF4, TEN1, SLC25A44, GCC2, SERPINB8, NAT14, ENTPD2, PRR14,
BCAP31, MROH7, B3GNT8, RNF185, TSEN34, CENPO, HSD17B12, CD248, MLXIP, TAS2R14, PLCD1, ZNF510, TRMT2B, MGAT4D, RASSF2, DSTN, SIL1, ANXA8, SMARCA4, WDR38, ALOX15, PCDH18, SNX4, CIAO2B, ANKEF1,
PDLIM5, METTL22, RPS25, PKDCC, NYAP1, SPIRE1, MLPH, CCL27, ZNF768, SEMA3E, SYNPO, TTC14, PITPNM2, PARP4, PIGL, PUM2, EIF4G1, RPUSD2, VSIG10L, PJVK, DPYD, SNX9, RBSN, EGLN2, EIF2S1,
IFT56, MUTYH, PKM, GPR37, KEAP1, EEF2K, TMPRSS4, PHAF1, NINJ1, YAF2, RPL10A, HINT1, TPK1, PLCB1, OTOP2, TTBK2, FASTKD1, COL28A1, MCEE, JMY, LCK, MTMR7, ABI3, EGR3, NFE2L3,
ZNF841, AURKB, MAF, CCDC73, LMTK2, NOG, KIFC2, NGFR, UNC13D, FCGRT, FCGR1A, HOXB4, RBMS1, URB2, GDF11, B3GALT5, ATP5IF1, DGAT2, AGA, MAP3K12, TTC4, IL27RA, MTERF3, MRPL33, ZSCAN5B,
CACNA2D3, MLKL, SEC23A, CHGA, PTPRM, APBB2, NUP54, POLRMT, FBF1, SGCE, STARD3NL, MAPK3, LINC02961, SPHK1, MBNL1, CLPB, CCDC6, PRKD1, PPP2R5E, CHCHD6, MYCBP, POLH, FAM53A, SLC35B2, ARVCF,
LIMA1, CD164L2, EIF2B5, SPINK4, MBD3, DPP9, RPL37A, PCOLCE, SSPOP, KCTD16, RNASE9, RALA, XPO5, ELOVL1, PDCD6IP, PIP4K2B, ZNF691, ZFYVE28, NPPB, NIN, SGCB, MT-ND1, HNF4A, SLC47A2, EEF1E1,
ARHGAP29, FOXP4, GDPD1, GLRX3, EHMT1, ENTPD4, HTD2, HAGH, KLF1, BBS12, LARP7, ERAP1, PLEKHJ1, TXNDC15, CYB561D2, DOC2A, MTHFD1, CPEB4, RNASE7, AARS2, DLGAP1, SWSAP1, CNTROB, SYAP1, GVQW3,
TCF15, FRMD4A, NDUFV2, PTK6, SLC17A3, PDZK1IP1, MR1, SUPT5H, GLT8D2, BCL7C, DENND4C, ACTR3B, TMEFF2, CASP4, NLK, SLC17A7, RTKN2, ZSWIM4, H2AZ1, ELF1, NUDT3, ATP2A2, INAVA, MYH7B, ATG5,
CTCF, KRTAP4-2, RC3H1, RBPJL, NOP14, ZNF622, CMTM4, SIRT1, CPLX1, UBE2L5, TNFSF12, HMGA2, TRBJ2-2P, CDH22, MNDA, KANSL1, CCDC110, SLC35D4, KIAA0408, WFDC12, NUDT1, SPATA6, POLI, ZNF100, FERMT3,
COL17A1, PDGFC, SESN1, LIPA, CACNG2, TAF1B, PTPRN, ZW10, SYCE1L, TIGAR, FOXP2, SLC1A2, GRAP2, MYCN, DNHD1, SELE, GADD45G, PAH, ZNF107, S100A6, LTBP1, SLC66A1LP, IGFBPL1, DNAJC6, EEF1AKMT1,
KIAA0319, LPO, ACY3, TFAP4, APOL3, GPR4, MIX23, RPL18A, FAT4, INTS8, HAS3, CRYBG3, UPP2, PTGR1, CLPTM1L, C6orf141, HS3ST5, NCEH1, PRSS35, ZSCAN22, STUM, TNFAIP3, TXNRD2, CDCA7, MTERF4,
ZRANB2, MDFIC, MDGA1, ART3, CD320, MOB1B, HNRNPLL, CX3CR1, EXOC2, KIF27, STX16, CHST5, NRROS, BCS1L, TOP1, CYFIP1, PPFIBP1, EMID1, TTC34, SIX5, ARID3C, SAXO1, BSCL2, GTF3C6, KRTAP19-7,
SCAND1, CHMP6, BKGD, CCDC148, TMEM45B, TSPAN12, TRAF5, ABTB2, FBXL13, ISOC1, PRR4, HMGCR, SMAD7, SCO2, RABIF, TMEM223, HNRNPUL2-BSCL2, DCAF10, FAM149A, FBXO4, MYO5A, RPS9, RSRC1, BNC1, LHX1,
TREML2, RAB21, MFSD1, ASAP2, LMO2, JAGN1, RGS9, PTPN5, CYP11A1, AGPS, WDR73, NMD3, C18orf32, IGFBP1, FDXR, CDC50A, ACAP2, TSTD3P, KISS1R, WRNIP1, PAPPA2, TMEM235, TPM2, LOC402624, WDFY2,
DNAJC25, TAL1, CDPF1, STAM, NACA, CNTD1, MPG, CCL22, IFNAR1, RUMY1, FGFRL1, LRATD1, URGCP-MRPS24, SAMD13, FUNDC1, PEX14, MRPL28, TSHZ1, IL1A, STXBP3, CRACD, MANF, OFCC1, GATA2, RPH3A,
GYG2, PAIP2B, LIPT1, TNNT3, NPM2, RFT1, IGSF23, LYNX1, TGOLN2, ENO2, HDAC10, CCDC88B, SMUG1, ATP9A, NDUFAF2, DUS4L, RFTN1, ABR, ARL5A, DDX6, NTN4, MTFR1L, THOC7, PMEPA1, APIP,
CBX6, PABPC4, CEACAM19, DENND1C, MBD1, ELP3, TRAPPC3L, TRPV3, NASP, RCOR2, VKORC1, KATNAL2, PSAT1, KIF21A, ABCA2, SLC9B1, RETREG3, IGLV1-47, DCLRE1A, ZNF606, IL5, GABRG1, HOXD13, STT3B, POLK,
IGFL2, DYNLRB2, ARTN, WDR82, PRR36, KCNS3, HECTD4, NMB, LIX1L, THAP6, SLC25A48, CSNK1G3, CHUK, CCDC43, BST1, NABP1, IGSF22, FAM117A, MIR9-1HG, NKX2-6, VEGFB, NAA10, TMEM41A, SVIP, FBXO10,
DZANK1, ZFP3, E2F8, STAP2, IQSEC2, SLC29A3, BTAF1, TOR1AIP2, RABEP2, DLD, MPHOSPH8, SPMAP2L, HNF4G, PGBD2, AMMECR1L, SIX4, PI4KB, FAM240B, BTK, CDC16, KCNQ1, GET4, TGFB3, FZD3, CTBS,
SLBP, MYADM, SLC6A13, SUGP2, CNPY2, H2BC5, PLEC, RNF103, CLU, MAEA, RASA2, GPR87, CPXM1, FLI1, GORAB, ZG16B, PCGF3, ROGDI, MYO15B, ZAR1L, RNMT, CDCA7L, CLDN6, GDF6, APPL2,
ACOT9, WDR37, OCA2, IBTK, FAM227A, SLC25A52, PLXDC1, GCLC, LRFN3, TFAP2A, ANKFN1, PTPN7, DTNB, PAAT, PHOSPHO2, F2RL3, TOMM34, MLH3, BAK1, GCK, MYO7B, SARAF, CDK4, EBNA1BP2, RAB3GAP2,
SLF1, B4GAT1, MAPK13, ARV1, TMEM232, FBXO48, RAB37, PNKD, CKB, MRGBP, NDRG3, CRLF1, THAP9, ACOT7, CRIM1, SLC25A32, KLHL40, MIB2, TEAD1, ZNF770, NAA50, TIMM23, ZNF664, STX7, PCBP1,
USF2, MCHR2, ARX, ZBTB22, MAP4K3, ASB8, WWC3, NBDY, SCGN, MAML3, WDR36, RABL2B, LRRC59, TRGV1, POC1A, NAP1L6P, TFRC, CCNB1, SORD, PHYHIPL, CNIH4, CYB561A3, NFYA, ABCC10, ALAS1,
POP1, C7orf25, PDE1B, FARSB, PRDM15, ADAM8, TYW2, GPRC5B, APOC2, MAX, WDR11, ARHGEF17, MECR, EPS8L2, BCL2L2, MLNR, ATE1, SFPQ, CPT2, PRRC2A, NDRG2, EBF2, ENOPH1, MTERF1, CCDC198,
KCNB1, ZNF25, RTN1, C10orf143, REL, PTPN23, LRRTM3, ZNF713, KAT5, H2BC11, VSTM2L, DDX47, UVRAG, POLR3D, CASP2, TNFSF10, LHFPL6, CLIP2, HOXA13, EPS8, AURKA, KLF15, UBE2E2, ARHGEF1, CSF3,
TEX35, MTRR, ATP5MC1, CFAP74, KLHL36, GFPT1, HUS1B, REPIN1, HMG20A, ADORA3, ZMYM1, IFFO2, COIL, LETM2, GAN, MYCL, LITAF, ARFIP1, C11orf16, YOD1, SPATA32, IPO11, AKAP17A, NOM1, SMG9,
IFT122, LZTFL1, NAT16, DRC3, NR5A1, DTWD1, DMRTA2, ERMAP, SHISAL2A, PRXL2B, TAOK1, BTD, TDP1, FLII, IVL, BOLA1, ZDHHC3, COX6B2, CELA3B, C9orf152, DLG2, PAIP1, HVCN1, TWF2, GTF3A,
PCYOX1, DNAJC28, IGLV4-69, KIF13A, TNS3, RPL13, TMEM68, RORB, ZNF333, RAB11B, EEF1AKMT4, HNRNPD, SLC41A1, KAZN, ANKRD30B, YBX1, COQ8B, UTP25, ADGRG3, GLT6D1, RGCC, OXR1, NNT, MMP11, UQCC5,
CUTA, IMMT, ATP6V1F, ADAM22, DHCR7, ANKUB1, EMC1, DNAAF10, FBXL5, GAPVD1, TMEM169, UTP4, RAVER2, ZNF83, CPPED1, COL8A1, RPS3A, JADE2, ADAMTS12, WNT9A, LAMA5, ACVR2A, PALS1, C1QL4, SUMO2,
CDC20B, SNRNP48, PAEP, PRPF31, AASS, SMDT1, NINJ2, KLHL18, OTUD7A, AMOTL2, PSMA8, ZKSCAN5, CAPN1, ECD, ZNF346, SV2C, DTNBP1, NHLRC1, KIF3B, FBN1, SYT13, H2AZ2, PPM1G, FBXL17, RAB13,
STK11IP, SNU13, UBC, SPG11, HEATR6, MYT1, SCPEP1, CBLB, NIPAL1, H2AP, IGFL4, SPINK9, PGAP3, MTG1, WDR75, DPYSL4, XPO1, RAB17, ACVRL1, ZNF189, SCUBE3, SLC24A5, ADGRA3, HS6ST1, NEK8,
SLC7A2, ACD, GADL1, UBP1, LRRC8A, SEMA6C, TMEM100, HDC, TMCO1, UTP18, RCCD1, ZNF682, KCNMB2, DCAF5, SCRT2, FAM24B, SAR1B, DDX41, CENPW, CCDC28A, FBP2, CAPN5, SLC25A42, OSCAR, BTG2,
ACTN1, ZSWIM2, MTX2, F11, AHRR, RUNX1T1, CKMT2, SDHA, TBC1D21, GRTP1, CCDC120, AP1B1, CYP21A2, OVOL2, DKK2, SPC25, HOXB5, ASRGL1, EPHA10, ARMH1, RAI1, NFYC, TPP1, LDHD, ANKZF1,
TMEM221, ITPA, ZKSCAN2, CDCP1, CSNK1A1, ZNF232, ZNF322, CFAP61, GDPGP1, SHARPIN, NUS1, RNF44, FMNL3, IRF4, SLIT2, PCK2, ST8SIA2, EIF3K, PXK, SIRAL1, CNBP, APBB1, HADHB, VPS26B, TTN,
RNFT2, RPL4, AATF, TPPP, LMTK1, UBE2R2, ZC3H18, RAC2, PANK1, TNFSF9, SRSF1, C12orf43, NSUN3, POPDC3, FAM107B, SLC6A20, ATF7, EPHA4, ANAPC2, RPL3, FLT4, ZC3H12A, PGAP1, TMED3, SNW1,
ANKRD7, SFTA2, GUCY1A2, ZNF334, CRABP2, ZNF146, ACBD3, CCER1, MOV10L1, RFXANK, SPAG7, MRPL10, RAD51D, MROH8, ATP8A2, SLC39A10, EPB41L4A, PLA2G12B, CTDSPL2, WT1, LPAR1, MFN1, SCN7A, RB1CC1, SBF1,
TM9SF3, CLK3, NCMAP, OR56A3, CEMIP2, RPS6KC1, CLASRP, GPN3, NUP62, SLX9, ZNF805, SRPRB, ABHD17B, CCNT1, KBTBD3, MRPL49, SFSWAP, UBXN7, MEOX2, LHFPL3, SMPD1, CDC42SE1, CFAP57, PRR5-ARHGAP8, ASIC4,
HSD17B14, IGLV6-57, VMA12, GSS, WASHC5, BEND7, MATK, SQLE, RPRML, LRRC58, AP4S1, GALNT13, FAM13C, SPOCD1, FCSK, CARINH, CAVIN3, HSPA1L, ZNF707, DYNC1I2, SCFD2, PRDM16, JAZF1, TENT5A, DERL2,
ZNF571, ORC6, ATP6V0E2, KCTD3, MPP1, RAP1GAP2, CFHR2, SNX30, TMEM161B, CXorf65, SLC17A2, VMP1, UBE2QL1, IL11, MCPH1, ABCA3, BUB1B, CDK6, KIFC3, DCAF15, MORN4, SLC45A4, PTPRQ, CDK17, LCN12,
PM20D1, PDCD7, RAB3IL1, NXT2, CD151, ARL8A, EXD3, GPATCH2, HTRA1, FBXO47, NT5DC1, RFX1, RPAP1, NR4A1, APOBEC3B, TMEM175, ST6GALNAC6, ARL2BP, DNAJB12, NARS1, PARP9, SMARCD2, SRRM2, TBXAS1, WFDC2,
TMEM52, RIPK2, CNOT6, ETV3L, ADD1, SPATA12, DPM2, NPRL2, BCAS3, ANKRD18A, ARFIP2, HEBP1, ZBTB24, CREB3L2, PITRM1, ZNF44, S100A9, PLPP4, TRIM29, PHKA2, PDCL, AK6, AIFM3, PGM2L1, HDAC5,
FBXL14, MSH2, TTC17, ZNF182, ABCC2, DENND5B, NSUN5, CCSAP, MORN2, CNBD2, SEC14L1, SIX2, STRADA, NSG2, TGIF1, AXL, BRAT1, XG, LAMP3, LGALS2, STEAP1, MRGPRX2, ACTN2, RGS20, LSM14A,
NECAB1, SREBF1, SDR16C5, TSPYL2, CTBP1, PPAN, TAF4B, CPSF7, STX10, TGFBR3L, KCNMA1, CD40, C12orf71, CA2, ZNF263, ZNF888, LINGO1, USP41P, FKBP7, HERPUD2, ANXA9, RDH8, BBS1, ZCCHC18, TM2D2,
ITGA8, NUDT19, PLOD3, MAGEF1, GPHB5, ADRA2B, KCNJ5-AS1, ADCY7, CH25H, TBR1, TVP23A, NHSL3, DAW1, OSCP1, SLX4, TXLNB, LYRM2, HSPG2, MTMR12, ACSM1, CARM1, C1D, BCKDHA, UBN1, NBPF26,
GPR132, RFX6, CHSY1, CRISPLD2, CDC27, GRIN2B, ZNF8, GDAP1, DEGS1, UBE2B, SACK1G, IFT27, GADD45A, SIPA1, CDC37L1, PPARG, VPS35L, ZNF530, RAB4A, TSEN54, EPRS1, OSBPL7, ACTG2, EIF5A2, DACT3,
SERINC2, MAT2B, GRIN2D, IFTAP, GTF3C3, PDLIM4, INTS11, ST3GAL2, NAIF1, ALOXE3, TMEM256-PLSCR3, ZFP64, SPTSSB, KRT7, TTC9B, ANKRD50, ADK, ZFP30, NDUFAF5, TMTC4, PITX2, TPT1, CCKBR, YWHAB, BCAP29,
PCDHGB4, ATMIN, CHD9, SREK1, MARCHF10, ZNF2, EIF2B3, NLRP7, GSTK1, PER1, SSBP4, TST, CDC40, ATP7A, LY75, CNTNAP1, RHBDL3, GPR37L1, MKRN2, LAPTM4B, NCBP1, SAR1A, ILF3, BCCIP, C8orf58,
TMEM191C, MEIS1, TMEM145, P4HB, KDM4C, EPX, TP53INP1, IPO4, ADAMTS17, SSC4D, ATP5PF, MUL1, COL6A1, E2F2, RHPN1, ANAPC7, SYN3, RAB30, GABRA2, ITSN1, DCN, GTPBP3, GPR68, CD6, RBM27,
DUSP10, NKD2, FTCD, EGLN3, IQANK1, CDK13, FAU, RAB5IF, ANKS6, TRMT44, DHX40, NFE2, PNPT1, OAZ3, MISO1, ZPBP, TBL1XR1, GATA6, ASCC3, MIS18A, WDR18, KAT14, HSPA12B, ARMC9, CA12,
MYO15A, SKAP2, VWA2, CPEB1, DNASE2, NUBP1, SPECC1, VSTM1, PSMB3, DENND2C, SLC14A1, EXOC3L1, RLIM, ANKRD20A8P, CD3D, TRPM7, C9orf40, C5orf22, SERP2, NCK2, KCTD19, TRAM1, GLIPR1L1, ZNF696, ABL2,
LMTK3, CSTF1, SLC35D2, THUMPD1, IL17RD, SAXO2, ITGAX, UBR1, NDUFAF8, ACSS2, BIK, C2orf76, ATP8A1, HOXB8, MUC3A, GPLD1, FAM193A, ABCB10, SH2D6, TXNL1, TRIM26, CHMP4B, CYRIA, HEG1, SUN2,
ARLN, MDH1B, LPIN1, IGSF5, GSPT1, LBHD2, NID1, STARD9, FBXO21, RTN4RL1, PSTPIP2, FAM20C, FUCA2, LFNG, EBF4, ZNF397, SAMD4A, BEX2, SAA2, ERG, ME3, ZNF764, C11orf24, PTBP2, TMEM120B,
FAM120B, CGB7, ENAM, SPATA3, HOXD4, DDX18, EAPP, AHDC1, PRMT6, GDF9, NKIRAS2, CLMP, TBL1X, ETHE1, SLC36A4, PLCB3, NMRK1, RABGAP1, SPIRE2, NICOL1, ZFYVE16, GABRQ, WAC, CEP126, HACE1,
SF3B3, TOPBP1, BRF1, CIBAR1, CHRNA3, PUM1, FUNDC2, DSC2, NCBP2AS2, AGPAT3, PIGW, ANKLE1, CHDH, RPL12, WWC1, AARD, CTDP1, CIP2A, ANTXR2, RGS16, MAP3K11, FLVCR1, DUSP9, AIM2, CS,
ZNF410, LLPH, SLC4A3, ZBTB2, IQCH, RFESD, CCND2, MARS2, RSRP1, CDV3, WDR35, OMA1, IGLV3-22, CALCA, ZNHIT2, RANBP1, FDFT1, MYT1L, PFAS, PARD6B, ZNF837, SCG3, NLRX1, MYORG, VKORC1L1,
MAN2B2, UBXN11, MESP1, SYF2, FOXG1, TEKTIP1, MBD5, GRK2, SALL2, ANLN, CLTC, CEP135, IGHV3-16, ASL, IKBKG, MRGPRX1, STEEP1, PRKACG, PIK3CB, FAM43A, FAM177B, NKAIN1, SRSF3, CFAP99, MCM6,
NUDT13, SPATA22, TSTD2, HBS1L, SIK3, KIAA0753, CDKL5, MARS1, TSNARE1, TROAP, DELE1, MXD1, DMPK, NDUFS1, ZNF302, HCN4, POP4, NDUFS3, VSTM5, THSD8, SCGB2A2, IFT81, IGFLR1, LGI1, OR7C2,
SNRPB2, BOD1, JOSD2, POU4F2, C2orf68, ITPK1, WDR27, CLCF1, PLAAT1, SEL1L3, AICDA, LAP3, ITPKC, ZNF852, GBA2, RAP2B, DBX1, RBM42, UBXN10, HECA, VSIG8, ZNF75A, PPP2R3A, MNT, PTPN6,
KDM5A, NDUFB11, DDX17, MSL2, PHRF1, FYCO1, FBXO44, LAD1, TMEM95, REEP3, ANKHD1-EIF4EBP3, BAP1, CFAP68, CHTF18, PIM1, RAMAC, PER2, APP, SEMA4D, PITHD1, LHX8, FAM234A, SNRNP70, SLC32A1, ADCY1
